Organism: Caenorhabditis elegans
Source: WormBase anatomy annotations

Genes expressed here (1):
- kal-1 (WAP-type 'four-disulfide core): uncertain, WBPaper00005138

Structure: EF3/4
Male specific neuron, large cell body in preanal ganglion, synaptic inputs from ray neurons.
Identifier: WBbt:0004800
Parent terms: is a EF neuron
